# V6L.a nucleus

Organism: Caenorhabditis elegans
Source: WormBase anatomy annotations

nucleus of pedigree V6L.a

Genes expressed here (1):
- pop-1 (Protein pop-1): WBPaper00004579

Identifier: WBbt:0003115
Parent terms: is a nucleus; is a Nucleus; part of hyp7; part of hyp7; part of hyp7 syncytium male; part of hyp7 syncytium hermaphrodite
